dysembryoplastic neuroepithelial tumor
Drosophila melanogaster, Alliance of Genome Resources disease annotations

A rare brain tumor that occurs in children and is characterized by long-standing, intractable partial complex seizures.

Identifier: DOID:2679
Synonyms: DNET; DNT; dysembryoplastic neuroepithelial neoplasm; dysembryoplastic neuroepithelial tumour
Parent terms: is a central nervous system benign neoplasm; is a high grade glioma
Evidence codes: IEA electronic annotation

Associated genes (1):
- Raf (Raf oncogene): implicated via orthology, IEA based on BRAF (Hsa)
